Organism: Canis lupus familiaris
Source: miRDB v6.0
Method: targets predicted by MirTarget, scored from 50 to 100; a score above 80 is most likely real

Predicted targets, score 80 to 90 (83):
ABHD2, ADAMTS6, ADCK1, AKAP5, ARHGAP5, ARL1, ATP8B4, BTG2, C1H18orf63, CARF, CASQ2, CDC50A, CEP85, CH25H, CKAP2L, CLOCK, CUL2, DDX60, DVL1, ENPP1, FBXO5, FHIP1B, FILIP1, GCC2, GOLGA7,
HSD17B7, JRKL, LOC106557449, LOC111097775, LOC474791, MAP3K5, MCMBP, MORF4L2, MSL2, NAA20, NDUFAF4, NETO1, NFAT5, PIGX, PIP4K2B, PKIB, PLK3, PPP1R1C, PRDM1, PRKD3, RAB3IP, RBM23, REV1, RHBDD1, SEC22C,
SEH1L, SEMA5A, SERPINE2, SERTAD1, SLC16A14, SLC23A2, SLC30A7, SLC4A10, SMARCC2, SORBS2, ST6GALNAC4, ST6GALNAC5, STRIP2, STRN3, STXBP3, TARDBP, TAT, TBC1D15, TC2N, TEFM, THAP5, TMTC1, TOMM40, TRUB1, TSLP,
TSPYL2, UBE2R2, UEVLD, UGT8, USP37, UTP20, ZIC3, ZNF800

Predicted targets, score 90 to 100 (43):
- APPBP2 (amyloid beta precursor protein binding protein 2)
- ARL15 (ADP ribosylation factor like GTPase 15)
- ATP8B2 (ATPase phospholipid transporting 8B2)
- BDP1 (B double prime 1, subunit of RNA polymerase III transcription initiation factor IIIB)
- BMP2 (bone morphogenetic protein 2)
- CCDC43 (coiled-coil domain containing 43)
- CEP162 (centrosomal protein 162)
- CLCN3 (chloride voltage-gated channel 3)
- CSNK1G3 (casein kinase 1 gamma 3)
- DAAM1 (dishevelled associated activator of morphogenesis 1)
- DMXL1 (Dmx like 1)
- DSE (dermatan sulfate epimerase)
- EYA2 (EYA transcriptional coactivator and phosphatase 2)
- FGF12 (fibroblast growth factor 12)
- FOXA2 (forkhead box A2)
- GABRA5 (gamma-aminobutyric acid type A receptor subunit alpha5)
- GJB6 (gap junction protein beta 6)
- HIPK3 (homeodomain interacting protein kinase 3)
- HMGCS1 (3-hydroxy-3-methylglutaryl-CoA synthase 1)
- HP1BP3 (heterochromatin protein 1 binding protein 3)
- HYCC2 (hyccin PI4KA lipid kinase complex subunit 2)
- ITCH (itchy E3 ubiquitin protein ligase)
- LOC100682968 (zinc finger protein 420)
- LOC486076 (disintegrin and metalloproteinase domain-containing protein 20)
- LOC610540 (pulmonary surfactant-associated protein A-like)
- LRRC4C (leucine rich repeat containing 4C)
- MAK (male germ cell associated kinase)
- NBEAL1 (neurobeachin like 1)
- NEXMIF (neurite extension and migration factor)
- PARP12 (poly(ADP-ribose) polymerase family member 12)
- PDCD10 (programmed cell death 10)
- PLEKHO2 (pleckstrin homology domain containing O2)
- RBFOX1 (RNA binding fox-1 homolog 1)
- SENP5 (SUMO specific peptidase 5)
- SNX2 (sorting nexin 2)
- TGFBR2 (transforming growth factor beta receptor 2)
- TMEM161B (transmembrane protein 161B)
- TMEM65 (transmembrane protein 65)
- TOX (thymocyte selection associated high mobility group box)
- TSPAN14 (tetraspanin 14)
- UBR5 (ubiquitin protein ligase E3 component n-recognin 5)
- ZBTB26 (zinc finger and BTB domain containing 26)
- ZNG1 (Zn regulated GTPase metalloprotein activator 1)

Transcript models since retired from RefSeq, score 80 or more (223):
XM_003432496, XM_003432556, XM_003638770, XM_005615317, XM_005615318, XM_005615576, XM_005615603, XM_005615604, XM_005615605, XM_005615606, XM_005615607, XM_005615609, XM_005615611, XM_005615886, XM_005617441, XM_005617865, XM_005618225, XM_005618876, XM_005619069, XM_005619070, XM_005619071, XM_005619095, XM_005620446, XM_005620767, XM_005620768,
XM_005622432, XM_005622789, XM_005623219, XM_005623314, XM_005623711, XM_005623712, XM_005625321, XM_005625322, XM_005625493, XM_005625494, XM_005625495, XM_005625623, XM_005626020, XM_005626144, XM_005626452, XM_005626454, XM_005626455, XM_005626456, XM_005626457, XM_005626458, XM_005626459, XM_005626529, XM_005627008, XM_005627009, XM_005627538,
XM_005627588, XM_005627673, XM_005627674, XM_005627795, XM_005627797, XM_005627798, XM_005627799, XM_005627910, XM_005627911, XM_005627912, XM_005628388, XM_005629406, XM_005629929, XM_005630339, XM_005631099, XM_005631100, XM_005631101, XM_005631991, XM_005633310, XM_005633311, XM_005633736, XM_005633743, XM_005634136, XM_005634670, XM_005634671,
XM_005634672, XM_005634712, XM_005635613, XM_005635615, XM_005635616, XM_005635617, XM_005635761, XM_005635763, XM_005635765, XM_005637462, XM_005638006, XM_005638007, XM_005638737, XM_005638863, XM_005639605, XM_005639671, XM_005641507, XM_014106490, XM_014106497, XM_014106672, XM_014106673, XM_014106674, XM_014106830, XM_014106831, XM_014107005,
XM_014108721, XM_014108722, XM_014108724, XM_014109282, XM_014109574, XM_014109769, XM_014109770, XM_014110189, XM_014110190, XM_014110324, XM_014110327, XM_014110378, XM_014110578, XM_014110660, XM_014110863, XM_014110868, XM_014110875, XM_014110883, XM_014110894, XM_014110895, XM_014110896, XM_014110897, XM_014111039, XM_014111041, XM_014111201,
XM_014111263, XM_014111596, XM_014111856, XM_014111857, XM_014112294, XM_014112926, XM_014113090, XM_014113091, XM_014113457, XM_014113880, XM_014113881, XM_014113882, XM_014113883, XM_014114209, XM_014114788, XM_014115389, XM_014115478, XM_014115592, XM_014115593, XM_014115622, XM_014115623, XM_014115834, XM_014117149, XM_014117150, XM_014117151,
XM_014117225, XM_014117387, XM_014117678, XM_014118014, XM_014118015, XM_014118131, XM_014118258, XM_014118809, XM_014118810, XM_014118812, XM_014118843, XM_014119252, XM_014119721, XM_014119796, XM_014120105, XM_014120106, XM_014120107, XM_014120108, XM_014120109, XM_014120110, XM_014120111, XM_014120112, XM_014120113, XM_014120114, XM_014120115,
XM_014120116, XM_014120117, XM_014120120, XM_014120121, XM_014120122, XM_014120123, XM_014120124, XM_014120125, XM_014120126, XM_014120131, XM_014120561, XM_014120824, XM_014120825, XM_014121147, XM_014121148, XM_014121149, XM_014121377, XM_014121457, XM_014121521, XM_014121579, XM_014121802, XM_014121837, XM_014121863, XM_014122108, XM_014122624,
XM_014122627, XM_014122749, XM_534280, XM_534289, XM_535028, XM_536397, XM_538412, XM_540360, XM_540363, XM_540977, XM_544483, XM_545156, XM_545352, XM_545643, XM_547271, XM_548891, XM_845216, XM_845331, XM_845953, XM_847248, XM_847968, XM_850395, XM_853240

microRNA: cfa-miR-142
